Organism: Homo sapiens
Source: MSigDB 2026.2.Hs, GO molecular function

Members (11):
HIP1, PALM, EPB41L3, DCTN2, ANK3, SPTBN4, SYN1, JUP, ACTR1A, HIP1R, ACTR1B

Gene list: GOMF_CYTOSKELETAL_PROTEIN_MEMBRANE_ANCHOR_ACTIVITY
cytoskeletal protein-membrane anchor activity
Exact source: GO:0106006
